CCL26 (Homo sapiens): relations recorded in curated interaction databases

CCL26 interacts with APP (BioGRID) [PMID 21832049]; C3orf52 (IntAct/BioGRID) [PMID 32296183]; CCL11 (IntAct/BioGRID) [PMID 28381538]; CCL13 (IntAct/BioGRID) [PMID 28381538]; CCL17 (IntAct/BioGRID) [PMID 28381538]; CCL2 (IntAct/BioGRID) [PMID 28381538]; CCL21 (IntAct/BioGRID) [PMID 28381538]; CCL28 (IntAct/BioGRID) [PMID 28381538]; CCL5 (IntAct/BioGRID) [PMID 28381538]; CCL8 (IntAct/BioGRID) [PMID 28381538]; CCR1 (HPRD) [PMID 15039444]; CCR3 (DIP/HPRD) [PMID 10488147]; CXCL10 (IntAct/BioGRID) [PMID 28381538]; CXCL11 (IntAct/BioGRID) [PMID 28381538]; CXCL12 (IntAct/BioGRID) [PMID 28381538]; CXCL14 (IntAct/BioGRID) [PMID 28381538]; CXCL17 (IntAct/BioGRID) [PMID 28381538]; CXCL9 (IntAct/BioGRID) [PMID 28381538]; DYNC2LI1 (HPRD) [PMID 11907264]; ETV1 (IntAct) [PMID 33179750]; FAT1 (BioGRID) [PMID 33961781]; GGPS1 (BioGRID) [PMID 33961781]; KIAA0232 (BioGRID) [PMID 33961781]; KLF17 (IntAct) [PMID 33179750]; LRP1B (BioGRID) [PMID 33961781].
CCL26 interacts with MAZ (IntAct) [PMID 33179750]; PASK (BioGRID) [PMID 33961781]; PAX6 (IntAct/BioGRID) [PMID 32296183]; PF4 (IntAct/BioGRID) [PMID 28381538]; PF4V1 (IntAct/BioGRID) [PMID 28381538]; PPBP (IntAct/BioGRID) [PMID 28381538]; PROX1 (IntAct) [PMID 33179750]; SIX6 (IntAct) [PMID 33179750]; SLC4A7 (BioGRID) [PMID 33961781]; SOX11 (IntAct) [PMID 33179750]; SOX14 (IntAct) [PMID 33179750]; SP4 (IntAct) [PMID 33179750]; TBL1X (BioGRID) [PMID 33961781]; TBL1XR1 (BioGRID) [PMID 33961781]; THUMPD1 (BioGRID) [PMID 33961781]; VWDE (BioGRID) [PMID 33961781]; WAPL (BioGRID) [PMID 33961781]; WDHD1 (BioGRID) [PMID 33961781]; WT1 (IntAct) [PMID 33179750]; XCL1 (IntAct/BioGRID) [PMID 28381538]; XCL2 (IntAct/BioGRID) [PMID 28381538]; ZNF705D (IntAct) [PMID 33179750]; ZNF710 (IntAct) [PMID 33179750]; ZNF740 (IntAct) [PMID 33179750]; ZNF746 (IntAct) [PMID 33179750].